# The Role Of Nef In HIV-1 Replication And Disease Pathogenesis

Organism: Homo sapiens
Source: Enrichr library Reactome Pathways 2024
Set type: genes taking part in a curated pathway
Resource: https://reactome.org/download-data

Genes (29):
- CD247 (CD247 molecule)
- HCK (HCK proto-oncogene, Src family tyrosine kinase)
- AP2M1 (adaptor related protein complex 2 subunit mu 1)
- CD28 (CD28 molecule)
- CD8B (CD8 subunit beta)
- AP2A1 (adaptor related protein complex 2 subunit alpha 1)
- FYN (FYN proto-oncogene, Src family tyrosine kinase)
- LCK (LCK proto-oncogene, Src family tyrosine kinase)
- ELMO1 (engulfment and cell motility 1)
- AP1S2 (adaptor related protein complex 1 subunit sigma 2)
- S100B (S100 calcium binding protein B)
- CD4 (CD4 molecule)
- ATP6V1H (ATPase H+ transporting V1 subunit H)
- AP1S1 (adaptor related protein complex 1 subunit sigma 1)
- AP1S3 (adaptor related protein complex 1 subunit sigma 3)
- AP1B1 (adaptor related protein complex 1 subunit beta 1)
- ARF1 (ARF GTPase 1)
- PAK2 (p21 (RAC1) activated kinase 2)
- AP2A2 (adaptor related protein complex 2 subunit alpha 2)
- PACS1 (phosphofurin acidic cluster sorting protein 1)
- RAC1 (Rac family small GTPase 1)
- AP1M1 (adaptor related protein complex 1 subunit mu 1)
- DOCK2 (dedicator of cytokinesis 2)
- AP2S1 (adaptor related protein complex 2 subunit sigma 1)
- AP1M2 (adaptor related protein complex 1 subunit mu 2)
- HLA-A (major histocompatibility complex, class I, A)
- AP2B1 (adaptor related protein complex 2 subunit beta 1)
- AP1G1 (adaptor related protein complex 1 subunit gamma 1)
- B2M (beta-2-microglobulin)
